Gene set: Taurodontism
Species: Homo sapiens
Database: Enrichr library GeDiPNet 2023
Set type: genes associated with a disease
Resource: http://gedipnet.bicnirrh.res.in/

Genes (34):
ATP1A3, BRF1, CTC1, DEAF1, DKC1, DLX3, EDA, FGF3, FLII, GALNT3, GJA1, IFT122, IFT43, IFT52, IQSEC2, NEK1, NHP2, NOP10, OCRL, PARN, PEX1, PEX6, RAI1, RTEL1, TERC,
TERT, TINF2, TP63, TSPEAR, TSPEAR-AS1, USB1, WDR19, WDR35, WRAP53
